# mitochondrial ATP transmembrane transport

Organism: Aspergillus nidulans FGSC A4
Source: Gene Ontology annotations
Aspect: biological process
Evidence codes: IBA biological aspect of ancestor; IEA electronic annotation

The process in which ATP is transported across a mitochondrial membrane, into or out of the mitochondrion.

Genes annotated directly (1):
- ANIA_04064 (ADP/ATP carrier protein): involved in, IBA; IEA

Identifier: GO:1990544
Parent terms: is a ATP transport; is a purine-containing compound transmembrane transport; is a nucleotide transmembrane transport
